innate immune response in mucosa
Sus scrofa, Gene Ontology annotations

Any process of the innate immune response that takes place in the mucosal tissues.

Identifier: GO:0002227
Parent terms: is a mucosal immune response; is a innate immune response
Aspect: biological process
Evidence codes: IBA biological aspect of ancestor; IEA electronic annotation; ISS sequence or structural similarity

Genes annotated directly (5):
- APOA4 (apolipoprotein A4): involved in, IEA
- H2BC11 (H2B clustered histone 11): involved in, IBA; IEA
- LTF (lactotransferrin): involved in, ISS
- PLA2G1B (phospholipase A2 group IB): involved in, IEA
- SFTPD (surfactant protein D): involved in, ISS

Genes annotated directly: involved in, IBA (11):
- A0A5G2R2P2
- A0A5G2RG11
- A0A8W4FA99
- H1-3 (H1.3 linker histone, cluster member)
- H2BC18 (H2B clustered histone 18)
- H2BC21 (H2B clustered histone 21)
- H2BC26 (H2B clustered histone 26)
- H2BC5 (H2B clustered histone 5)
- H2BC8 (H2B clustered histone 8)
- LOC100155267 (histone H2B type 2-F-like)
- LOC102163838 (non-secretory ribonuclease)
